Organism: Sus scrofa
Source: Gene Ontology annotations
Aspect: biological process
Evidence codes: IEA electronic annotation

Genes annotated directly (2):
- TNKS (tankyrase): involved in, IEA
- ATRX (ATRX chromatin remodeler): involved in, IEA

GO term: negative regulation of maintenance of mitotic sister chromatid cohesion, telomeric
Any process that stops, prevents or reduces the frequency, rate or extent of maintenance of mitotic sister chromatid cohesion, telomeric.
Identifier: GO:1904908
Synonyms: down regulation of maintenance of mitotic sister chromatid cohesion, telomeric; down regulation of maintenance of mitotic sister chromatin cohesion at telomere; down regulation of maintenance of sister chromatin cohesion at telomere at mitosis; down regulation of maintenance of telomeric mitotic sister chromatin cohesion; down-regulation of maintenance of mitotic sister chromatid cohesion, telomeric; down-regulation of maintenance of mitotic sister chromatin cohesion at telomere
Parent terms: is a negative regulation of maintenance of mitotic sister chromatid cohesion; is a regulation of maintenance of mitotic sister chromatid cohesion, telomeric
Regulates: negatively regulates maintenance of mitotic sister chromatid cohesion, telomeric
